# GO0071564 npbaf complex

Organism: Homo sapiens
Source: miEAA, miRWalk GO mature

microRNAs (51):
- hsa-let-7b-5p
- hsa-let-7c-5p
- hsa-let-7e-5p
- hsa-let-7f-5p
- hsa-miR-1-3p
- hsa-miR-101-3p
- hsa-miR-103a-3p
- hsa-miR-106b-3p
- hsa-miR-124-3p
- hsa-miR-1260b
- hsa-miR-155-5p
- hsa-miR-16-5p
- hsa-miR-181a-2-3p
- hsa-miR-186-5p
- hsa-miR-18a-3p
- hsa-miR-18a-5p
- hsa-miR-192-5p
- hsa-miR-193b-3p
- hsa-miR-199a-3p
- hsa-miR-199a-5p
- hsa-miR-19b-3p
- hsa-miR-21-5p
- hsa-miR-215-5p
- hsa-miR-221-3p
- hsa-miR-222-3p
- hsa-miR-223-3p
- hsa-miR-23b-3p
- hsa-miR-24-3p
- hsa-miR-25-3p
- hsa-miR-26b-5p
- hsa-miR-296-3p
- hsa-miR-29b-3p
- hsa-miR-30c-5p
- hsa-miR-320a-3p
- hsa-miR-324-3p
- hsa-miR-328-3p
- hsa-miR-331-3p
- hsa-miR-342-5p
- hsa-miR-34a-5p
- hsa-miR-409-3p
- hsa-miR-423-3p
- hsa-miR-425-5p
- hsa-miR-484
- hsa-miR-615-3p
- hsa-miR-7-5p
- hsa-miR-744-5p
- hsa-miR-877-3p
- hsa-miR-92a-3p
- hsa-miR-92b-3p
- hsa-miR-93-5p
- hsa-miR-98-5p
